Gene list: thin ventricular wall
Species: Mus musculus (genes given as human orthologs)
Database: Harmonizome dataset MPO Gene-Phenotype Associations
Description: decreased depth of the cardiac wall of the heart ventricles (Mammalian Phenotype Ontology, MP_0000280)
Link: http://www.informatics.jax.org/searches/Phat.cgi?id=MP:0000280
Set type: phenotype
Association: gene-phenotype associations from phenotyping studies of knockout mice
Measurement: association by various assays depending on phenotype

Genes (81):
- ELOA (elongin A)
- VEGFA (vascular endothelial growth factor A)
- PAK4 (p21 (RAC1) activated kinase 4)
- TRIM54 (tripartite motif containing 54)
- PHC1 (polyhomeotic homolog 1)
- CAV1 (caveolin 1)
- KLK3 (kallikrein related peptidase 3)
- PAX3 (paired box 3)
- NCOR2 (nuclear receptor corepressor 2)
- NOS3 (nitric oxide synthase 3)
- PPARG (peroxisome proliferator activated receptor gamma)
- GAB1 (GRB2 associated binding protein 1)
- PDLIM3 (PDZ and LIM domain 3)
- FENDRR (FOXF1 adjacent non-coding developmental regulatory RNA)
- GATA4 (GATA binding protein 4)
- MYH11 (myosin heavy chain 11)
- SHC1 (SHC adaptor protein 1)
- IGHMBP2 (immunoglobulin mu DNA binding protein 2)
- HOXA13 (homeobox A13)
- GJA1 (gap junction protein alpha 1)
- IL6ST (interleukin 6 cytokine family signal transducer)
- ITPA (inosine triphosphatase)
- KRAS (KRas proto-oncogene, GTPase)
- MOSPD3 (motile sperm domain containing 3)
- HOXB4 (homeobox B4)
- HHEX (hematopoietically expressed homeobox)
- HEXIM1 (HEXIM P-TEFb complex subunit 1)
- ZFPM2 (zinc finger protein, FOG family member 2)
- PTCD2 (pentatricopeptide repeat domain 2)
- GRK2 (G protein-coupled receptor kinase 2)
- MEN1 (menin 1)
- BCL6 (BCL6 transcription repressor)
- RXRA (retinoid X receptor alpha)
- PLVAP (plasmalemma vesicle associated protein)
- ERBB2 (erb-b2 receptor tyrosine kinase 2)
- NFAT5 (nuclear factor of activated T cells 5)
- RHEB (Ras homolog, mTORC1 binding)
- EP300 (EP300 lysine acetyltransferase)
- SOD2 (superoxide dismutase 2)
- TBX20 (T-box transcription factor 20)
- CAPN2 (calpain 2)
- TEAD1 (TEA domain transcription factor 1)
- KDM6A (lysine demethylase 6A)
- SLC8A1 (solute carrier family 8 member A1)
- GYS1 (glycogen synthase 1)
- NRG1 (neuregulin 1)
- FGFR2 (fibroblast growth factor receptor 2)
- DLC1 (DLC1 Rho GTPase activating protein)
- ACE2 (angiotensin converting enzyme 2)
- NKX2-5 (NK2 homeobox 5)
- GRHL2 (grainyhead like transcription factor 2)
- MYH10 (myosin heavy chain 10)
- ZMPSTE24 (zinc metallopeptidase STE24)
- MED1 (mediator complex subunit 1)
- HEY2 (hes related family bHLH transcription factor with YRPW motif 2)
- AGTR2 (angiotensin II receptor type 2)
- SMAD7 (SMAD family member 7)
- MEF2C (myocyte enhancer factor 2C)
- FGF16 (fibroblast growth factor 16)
- HDAC7 (histone deacetylase 7)
- NCOA6 (nuclear receptor coactivator 6)
- MYH6 (myosin heavy chain 6)
- TXNRD2 (thioredoxin reductase 2)
- CALR (calreticulin)
- SPEG (striated muscle enriched protein kinase)
- SLC6A6 (solute carrier family 6 member 6)
- MED24 (mediator complex subunit 24)
- YWHAE (tyrosine 3-monooxygenase/tryptophan 5-monooxygenase activation protein epsilon)
- ADGRG6 (adhesion G protein-coupled receptor G6)
- GATA5 (GATA binding protein 5)
- TAB1 (TGF-beta activated kinase 1 (MAP3K7) binding protein 1)
- PDCD1 (programmed cell death 1)
- XBP1 (X-box binding protein 1)
- JUN (Jun proto-oncogene, AP-1 transcription factor subunit)
- IL6 (interleukin 6)
- HAND1 (heart and neural crest derivatives expressed 1)
- LDB3 (LIM domain binding 3)
- CRK (CRK proto-oncogene, adaptor protein)
- CERT1 (ceramide transporter 1)
- FKBP1A (FKBP prolyl isomerase 1A)
- RB1CC1 (RB1 inducible coiled-coil 1)
